Organism: Candida dubliniensis CD36
Source: Gene Ontology annotations
Aspect: biological process
Evidence codes: IEA electronic annotation

Genes annotated directly (1):
- CD36_43940 (ureidoglycolate hydrolase): acts upstream of or within, IEA

GO term: allantoin catabolic process
The chemical reactions and pathways resulting in the breakdown of allantoin, (2,5-dioxo-4-imidazolidinyl)urea.
Identifier: GO:0000256
Synonyms: allantoin assimilation; allantoin breakdown; allantoin catabolism; allantoin degradation
Parent terms: is a allantoin metabolic process; is a catabolic process
